Compound: bromocriptine
Species: Rattus norvegicus
Database: DrugCentral

Targets (16):
- Slc17a8 (solute carrier family 17 member 8): pIC50 4.66; transporter
- Drd4 (dopamine receptor D4): pIC50 7.55; gpcr
- Drd5 (dopamine receptor D5): pIC50 7.55; gpcr
- Adra2a (adrenoceptor alpha 2A): pIC50 6.29; gpcr
- Ar (androgen receptor): pKi 5.818; transcription factor
- Drd3 (dopamine receptor D3): pIC50 7.55; gpcr
- Drd1 (dopamine receptor D1): pIC50 7.55; gpcr
- Adra1a (adrenoceptor alpha 1A): pIC50 8.16; gpcr
- Htr7 (5-hydroxytryptamine receptor 7): agonist; pKi 8; gpcr
- Adra2c (adrenoceptor alpha 2C): pIC50 6.29; gpcr
- Drd2 (dopamine receptor D2): pKd 8.4; gpcr
- Adra2b (adrenoceptor alpha 2B): pIC50 6.29; gpcr
- Adra1b (adrenoceptor alpha 1B): pKi 8.708; gpcr
- Htr1b (5-hydroxytryptamine receptor 1B): pKi 7.328; gpcr
- Htr1a (5-hydroxytryptamine receptor 1A): pIC50 8.25; gpcr
- Htr6 (5-hydroxytryptamine receptor 6): agonist; pKi 7.5; gpcr
